# Cysticercosis

Organism: Homo sapiens
Source: Enrichr library Rare Diseases AutoRIF Gene Lists
Set type: genes associated with a disease
Resource: https://amp.pharm.mssm.edu/geneshot/

Genes (103):
- CCL3 (C-C motif chemokine ligand 3)
- PTH (parathyroid hormone)
- MIF (macrophage migration inhibitory factor)
- NES (nestin)
- C5 (complement C5)
- CD86 (CD86 molecule)
- REN (renin)
- ICAM1 (intercellular adhesion molecule 1)
- APCS (amyloid P component, serum)
- BCR (BCR activator of RhoGEF and GTPase)
- S100B (S100 calcium binding protein B)
- CD274 (CD274 molecule)
- MLN (motilin)
- DAO (D-amino acid oxidase)
- CCL11 (C-C motif chemokine ligand 11)
- BOLL (boule RNA binding protein)
- MOK (MOK protein kinase)
- HIRA (histone cell cycle regulator)
- CCS (copper chaperone for superoxide dismutase)
- MIP (major intrinsic protein of lens fiber)
- PRKN (parkin RBR E3 ubiquitin protein ligase)
- TLR2 (toll like receptor 2)
- TPM3 (tropomyosin 3)
- MBP (myelin basic protein)
- DCC (DCC netrin 1 receptor)
- ADM (adrenomedullin)
- IL5 (interleukin 5)
- C3 (complement C3)
- FOS (Fos proto-oncogene, AP-1 transcription factor subunit)
- RAG1 (recombination activating 1)
- TES (testin LIM domain protein)
- TG (thyroglobulin)
- F10 (coagulation factor X)
- PDCD1LG2 (programmed cell death 1 ligand 2)
- CA2 (carbonic anhydrase 2)
- SP2 (Sp2 transcription factor)
- STH (saitohin)
- POR (cytochrome p450 oxidoreductase)
- TRPC1 (transient receptor potential cation channel subfamily C member 1)
- MAL (mal, T cell differentiation protein (MAL blood group))
- HP (haptoglobin)
- INS (insulin)
- CHAD (chondroadherin)
- STYX (serine/threonine/tyrosine interacting protein)
- ANG (angiogenin)
- STAT6 (signal transducer and activator of transcription 6)
- NSF (N-ethylmaleimide sensitive factor, vesicle fusing ATPase)
- RAN (RAN, member RAS oncogene family)
- STAR (steroidogenic acute regulatory protein)
- F3 (coagulation factor III, tissue factor)
- MMP9 (matrix metallopeptidase 9)
- KIT (KIT proto-oncogene, receptor tyrosine kinase)
- SP7 (Sp7 transcription factor)
- C2 (complement C2)
- GPI (glucose-6-phosphate isomerase)
- TNF (tumor necrosis factor)
- FOXP3 (forkhead box P3)
- IL10 (interleukin 10)
- TANK (TRAF family member associated NFKB activator)
- CCL2 (C-C motif chemokine ligand 2)
- ALB (albumin)
- CD38 (CD38 molecule)
- CTLA4 (cytotoxic T-lymphocyte associated protein 4)
- CYP19A1 (cytochrome P450 family 19 subfamily A member 1)
- STIM1 (stromal interaction molecule 1)
- CXCL8 (C-X-C motif chemokine ligand 8)
- SLAMF1 (signaling lymphocytic activation molecule family member 1)
- CCL5 (C-C motif chemokine ligand 5)
- KY (kyphoscoliosis peptidase)
- TLR9 (toll like receptor 9)
- MALL (mal, T cell differentiation protein like)
- PIP (prolactin induced protein)
- GK (glycerol kinase)
- IL6 (interleukin 6)
- ITCH (itchy E3 ubiquitin protein ligase)
- TLR4 (toll like receptor 4)
- CCR5 (C-C motif chemokine receptor 5)
- MAK (male germ cell associated kinase)
- TGFBR3 (transforming growth factor beta receptor 3)
- BAD (BCL2 associated agonist of cell death)
- MSC (musculin)
- F2 (coagulation factor II, thrombin)
- CD80 (CD80 molecule)
- FAS (Fas cell surface death receptor)
- CD69 (CD69 molecule)
- ABO (ABO, alpha 1-3-N-acetylgalactosaminyltransferase and alpha 1-3-galactosyltransferase)
- ARC (activity regulated cytoskeleton associated protein)
- CD5 (CD5 molecule)
- CASP3 (caspase 3)
- SRI (sorcin)
- FGF2 (fibroblast growth factor 2)
- POLE (DNA polymerase epsilon, catalytic subunit)
- CD4 (CD4 molecule)
- IL4 (interleukin 4)
- GAN (gigaxonin)
- AVIL (advillin)
- CD19 (CD19 molecule)
- APC (APC regulator of Wnt signaling pathway)
- SELL (selectin L)
- CD14 (CD14 molecule)
- GFAP (glial fibrillary acidic protein)
- MARS1 (methionyl-tRNA synthetase 1)
- CAD (carbamoyl-phosphate synthetase 2, aspartate transcarbamylase, and dihydroorotase)
